# epidermal appendage tumor

Organism: Homo sapiens
Source: Alliance of Genome Resources disease annotations
Evidence codes: IEA electronic annotation

Associated genes (1):
- TMEM207 (transmembrane protein 207): implicated via orthology, IEA based on Tmem207 (Mmu)

Identifier: DOID:2433
Synonyms: neoplasm of skin with adnexal differentiation; neoplasm of the skin appendage; skin appendage tumour
Parent terms: is a skin benign neoplasm
